# thyroid hormone mediated signaling pathway (GO:0002154)

Organism: Rattus norvegicus
Source: miEAA, GO Annotations indirect mature

microRNAs (1):
- rno-miR-27a-3p
